microRNA set: neuromuscular process (GO:0050905)
Species: Homo sapiens
Database: miEAA, GO Annotations indirect mature

microRNAs (111):
hsa-miR-100-5p, hsa-miR-10a-5p, hsa-miR-1227-3p, hsa-miR-126-5p, hsa-miR-1281, hsa-miR-1285-5p, hsa-miR-1296-5p, hsa-miR-1297, hsa-miR-1343-3p, hsa-miR-148a-3p, hsa-miR-150-5p, hsa-miR-15b-5p, hsa-miR-17-5p, hsa-miR-183-5p, hsa-miR-192-5p, hsa-miR-196a-5p, hsa-miR-197-3p, hsa-miR-1976, hsa-miR-203a-3p, hsa-miR-21-5p, hsa-miR-210-3p, hsa-miR-215-5p, hsa-miR-23a-5p, hsa-miR-23b-5p, hsa-miR-25-3p,
hsa-miR-26a-5p, hsa-miR-26b-5p, hsa-miR-30b-5p, hsa-miR-3187-3p, hsa-miR-32-5p, hsa-miR-361-5p, hsa-miR-3663-5p, hsa-miR-3689d, hsa-miR-3690, hsa-miR-375-3p, hsa-miR-377-3p, hsa-miR-378a-5p, hsa-miR-4254, hsa-miR-4279, hsa-miR-4435, hsa-miR-4465, hsa-miR-4485-5p, hsa-miR-4494, hsa-miR-4529-5p, hsa-miR-455-5p, hsa-miR-4653-3p, hsa-miR-4699-3p, hsa-miR-4701-5p, hsa-miR-4716-5p, hsa-miR-4722-3p,
hsa-miR-4728-3p, hsa-miR-4735-5p, hsa-miR-4742-3p, hsa-miR-4775, hsa-miR-4781-3p, hsa-miR-4795-3p, hsa-miR-4797-5p, hsa-miR-487a-3p, hsa-miR-493-3p, hsa-miR-493-5p, hsa-miR-496, hsa-miR-498-5p, hsa-miR-499b-5p, hsa-miR-5189-3p, hsa-miR-548e-5p, hsa-miR-548s, hsa-miR-561-5p, hsa-miR-576-5p, hsa-miR-588, hsa-miR-590-3p, hsa-miR-606, hsa-miR-6083, hsa-miR-6128, hsa-miR-6131, hsa-miR-6134,
hsa-miR-615-5p, hsa-miR-6501-3p, hsa-miR-6507-5p, hsa-miR-6513-3p, hsa-miR-660-3p, hsa-miR-6727-3p, hsa-miR-6736-3p, hsa-miR-6747-3p, hsa-miR-6778-3p, hsa-miR-6783-3p, hsa-miR-6787-3p, hsa-miR-6790-3p, hsa-miR-6791-3p, hsa-miR-6795-3p, hsa-miR-6821-3p, hsa-miR-6826-3p, hsa-miR-6829-3p, hsa-miR-6830-5p, hsa-miR-6836-3p, hsa-miR-6843-3p, hsa-miR-6848-3p, hsa-miR-6851-5p, hsa-miR-6852-5p, hsa-miR-6880-5p, hsa-miR-6887-3p,
hsa-miR-7154-5p, hsa-miR-7847-3p, hsa-miR-8060, hsa-miR-8062, hsa-miR-8080, hsa-miR-92a-3p, hsa-miR-93-5p, hsa-miR-939-3p, hsa-miR-99a-3p, hsa-miR-99a-5p, hsa-miR-99b-3p
